# monocyte differentiation

Organism: Homo sapiens
Source: Harmonizome dataset GO Biological Process Annotations 2015
Set type: biological process

The process in which a relatively unspecialized myeloid precursor cell acquires the specialized features of a monocyte. (Gene Ontology, GO_0030224)

Genes (15):
- BMP4 (bone morphogenetic protein 4)
- CSF1R (colony stimulating factor 1 receptor)
- IFI16 (interferon gamma inducible protein 16)
- IL31RA (interleukin 31 receptor A)
- JUN (Jun proto-oncogene, AP-1 transcription factor subunit)
- MED1 (mediator complex subunit 1)
- MEF2C (myocyte enhancer factor 2C)
- MT1G (metallothionein 1G)
- MYH9 (myosin heavy chain 9)
- PDE1B (phosphodiesterase 1B)
- PIR (pirin)
- PPARG (peroxisome proliferator activated receptor gamma)
- SP3 (Sp3 transcription factor)
- THOC5 (THO complex subunit 5)
- VEGFA (vascular endothelial growth factor A)

Link: http://amigo.geneontology.org/amigo/term/GO:0030224
